Organism: Homo sapiens
Source: Harmonizome dataset MiRTarBase microRNA Targets
Set type: microRNA
Association: target gene-microRNA associations from low-throughput or high-throughput microRNA targeting studies
Measurement: association by data aggregation

Genes (85):
- ACTN1 (actinin alpha 1)
- AGPAT5 (1-acylglycerol-3-phosphate O-acyltransferase 5)
- AHI1 (Abelson helper integration site 1)
- AKAP8 (A-kinase anchoring protein 8)
- ARL6 (ARF like GTPase 6)
- ARSG (arylsulfatase G)
- ATP6V0E1 (ATPase H+ transporting V0 subunit e1)
- BIRC6 (baculoviral IAP repeat containing 6)
- BLCAP (BLCAP apoptosis inducing factor)
- BMI1 (BMI1 proto-oncogene, polycomb ring finger)
- BTBD7 (BTB domain containing 7)
- BTF3L4 (basic transcription factor 3 like 4)
- CAMTA1 (calmodulin binding transcription activator 1)
- CDK6 (cyclin dependent kinase 6)
- CDKN1B (cyclin dependent kinase inhibitor 1B)
- CENPO (centromere protein O)
- CNTNAP2 (contactin associated protein 2)
- COL4A1 (collagen type IV alpha 1 chain)
- DKK2 (dickkopf Wnt signaling pathway inhibitor 2)
- DST (dystonin)
- DUSP18 (dual specificity phosphatase 18)
- EARS2 (glutamyl-tRNA synthetase 2, mitochondrial)
- EBP (EBP cholestenol delta-isomerase)
- EFNA1 (ephrin A1)
- EFNB2 (ephrin B2)
- ETS2 (ETS proto-oncogene 2, transcription factor)
- FAM13B (family with sequence similarity 13 member B)
- FKBP1A (FKBP prolyl isomerase 1A)
- FOXN2 (forkhead box N2)
- GLCE (glucuronic acid epimerase)
- GPM6A (glycoprotein M6A)
- HBS1L (HBS1 like translational GTPase)
- HECTD2 (HECT domain E3 ubiquitin protein ligase 2)
- IKBKB (inhibitor of nuclear factor kappa B kinase subunit beta)
- JCAD (junctional cadherin 5 associated)
- KATNAL1 (katanin catalytic subunit A1 like 1)
- KLF9 (KLF transcription factor 9)
- KLHL13 (kelch like family member 13)
- KLHL31 (kelch like family member 31)
- LAMB3 (laminin subunit beta 3)
- LASP1 (LIM and SH3 protein 1)
- MAFG (MAF bZIP transcription factor G)
- MBNL2 (muscleblind like splicing regulator 2)
- MLX (MAX dimerization protein MLX)
- MRPS27 (mitochondrial ribosomal protein S27)
- NACC1 (nucleus accumbens associated 1)
- NFE2L1 (NFE2 like bZIP transcription factor 1)
- NUP93 (nucleoporin 93)
- OBI1 (ORC ubiquitin ligase 1)
- OLIG2 (oligodendrocyte transcription factor 2)
- PHC3 (polyhomeotic homolog 3)
- POGK (pogo transposable element derived with KRAB domain)
- PPIA (peptidylprolyl isomerase A)
- PRRC2C (proline rich coiled-coil 2C)
- PTPN11 (protein tyrosine phosphatase non-receptor type 11)
- PUM2 (pumilio RNA binding family member 2)
- RARA (retinoic acid receptor alpha)
- RHBDD1 (rhomboid domain containing 1)
- RICTOR (RPTOR independent companion of MTOR complex 2)
- RIT1 (Ras like without CAAX 1)
- RNF38 (ring finger protein 38)
- RPL12 (ribosomal protein L12)
- RPS13 (ribosomal protein S13)
- RPS25 (ribosomal protein S25)
- SBNO1 (strawberry notch homolog 1)
- SERINC3 (serine incorporator 3)
- SFRP2 (secreted frizzled related protein 2)
- SLC11A2 (solute carrier family 11 member 2)
- SLC38A1 (solute carrier family 38 member 1)
- SOST (sclerostin)
- SP1 (Sp1 transcription factor)
- SREK1 (splicing regulatory glutamic acid and lysine rich protein 1)
- SSH1 (slingshot protein phosphatase 1)
- SSR1 (signal sequence receptor subunit 1)
- STAM2 (signal transducing adaptor molecule 2)
- THOC2 (THO complex subunit 2)
- TNIP2 (TNFAIP3 interacting protein 2)
- TOB1 (transducer of ERBB2, 1)
- TPD52 (tumor protein D52)
- TTC21B (tetratricopeptide repeat domain 21B)
- TTC33 (tetratricopeptide repeat domain 33)
- VOPP1 (VOPP1 WW domain binding protein)
- ZC3H18 (zinc finger CCCH-type containing 18)
- ZNF407 (zinc finger protein 407)
- ZNF711 (ZFX family zinc finger ZNF711)

Gene set: hsa-miR-218-5p
Link: http://mirtarbase.mbc.nctu.edu.tw/php/detail.php?mirtid=MIRT001057
